Relations of Homo sapiens RPAP2 in curated interaction databases, through Pathway Commons

RPAP2 interacts with ACTB (BioGRID) [PMID 34079125]; AMOTL1 (HPRD) [PMID 16055720]; APOC3 (IntAct/BioGRID) [PMID 24981860]; ARID1A (HPRD) [PMID 16055720]; ARMC5 (BioGRID) [PMID 33961781]; ARMCX3 (BioGRID) [PMID 17643375]; ASB6 (IntAct/BioGRID) [PMID 28514442, 33961781]; ASNSD1 (BioGRID) [PMID 35271311]; BRCA1 (BioGRID) [PMID 22990118, 34591612]; BRD1 (BioGRID) [PMID 31753913]; CAD (HPRD) [PMID 16055720]; CCNF (BioGRID) [PMID 33729478]; CCT5 (BioGRID) [PMID 17643375]; CCT8L2 (BioGRID) [PMID 33961781]; CDK19 (BioGRID) [PMID 24981860]; CEP120 (IntAct/BioGRID) [PMID 26638075]; CEP43 (IntAct/BioGRID) [PMID 26638075]; CFDP1 (HPRD) [PMID 16055720]; CHTF18 (HPRD) [PMID 16055720]; CIAO1 (BioGRID) [PMID 37689310]; CNTRL (IntAct/BioGRID) [PMID 26638075]; CPNE2 (IntAct/BioGRID) [PMID 28514442, 33961781]; CPSF1 (HPRD) [PMID 16055720]; CPSF6 (HPRD) [PMID 16055720]; CRAMP1 (BioGRID) [PMID 35271311].
RPAP2 interacts with CRCP (BioGRID) [PMID 24981860]; DDX3X (HPRD) [PMID 16055720]; DHX30 (HPRD) [PMID 16055720]; DIAPH1 (HPRD) [PMID 16055720]; DNAAF10 (BioGRID) [PMID 24981860, 28561026]; DNM2 (BioGRID) [PMID 17643375]; DXO (IntAct/BioGRID) [PMID 26186194, 28514442, 33961781]; ECT2 (BioGRID) [PMID 35271311]; EGLN3 (BioGRID) [PMID 26972000]; EHBP1 (BioGRID) [PMID 17643375]; EIF4A2 (BioGRID) [PMID 17643375]; EP300 (BioGRID) [PMID 33742100]; EPRS1 (HPRD) [PMID 16055720]; FAM168A (BioGRID) [PMID 33961781]; FGF11 (BioGRID) [PMID 33961781]; G3BP1 (IntAct/BioGRID) [PMID 19615732]; GPN1 (IntAct/BioGRID) [PMID 17643375, 24981860, 32296183, 33961781, 35271311]; GPN3 (IntAct/BioGRID) [PMID 17643375, 24981860, 26186194, 28514442, 33961781, 35271311]; GTF3C3 (BioGRID) [PMID 17643375]; HELLS (BioGRID) [PMID 17643375]; HNRNPK (HPRD) [PMID 16055720]; HNRNPL (BioGRID/HPRD) [PMID 16055720, 28611215]; HNRNPU (HPRD) [PMID 16055720]; HULC (BioGRID) [PMID 32572027]; INTS1 (BioGRID) [PMID 17643375].
RPAP2 interacts with INTS3 (BioGRID) [PMID 17643375]; INTS4 (BioGRID) [PMID 17643375]; INTS7 (BioGRID) [PMID 17643375]; ITCH (BioGRID) [PMID 16055720]; KHDRBS2 (BioGRID) [PMID 17643375]; KHDRBS3 (BioGRID) [PMID 17643375]; KIF3B (BioGRID) [PMID 35831314]; KRT8 (BioGRID) [PMID 34079125]; LMO2 (IntAct/BioGRID) [PMID 28514442, 33961781]; LRCH2 (BioGRID) [PMID 17643375]; MAPRE3 (BioGRID) [PMID 34079125]; MED1 (IntAct/BioGRID) [PMID 24981860, 28514442, 33961781]; MED10 (BioGRID) [PMID 24981860]; MED13 (BioGRID) [PMID 24981860]; MED13L (BioGRID) [PMID 24981860]; MED14 (BioGRID) [PMID 24981860]; MED15 (BioGRID) [PMID 24981860]; MED17 (BioGRID) [PMID 17643375, 24981860, 33961781]; MED18 (IntAct/BioGRID) [PMID 28514442, 33961781]; MED19 (IntAct/BioGRID) [PMID 15175163, 24981860, 26186194]; MED20 (BioGRID) [PMID 24981860]; MED21 (IntAct/BioGRID) [PMID 24981860, 28514442]; MED22 (BioGRID) [PMID 24981860]; MED24 (BioGRID) [PMID 17643375]; MED26 (IntAct/BioGRID) [PMID 15175163, 24981860].
RPAP2 interacts with MED27 (BioGRID) [PMID 24981860]; MED28 (BioGRID) [PMID 24981860, 33961781]; MED30 (IntAct/BioGRID) [PMID 24981860]; MED31 (IntAct/BioGRID) [PMID 24981860]; MED4 (IntAct/BioGRID) [PMID 17643375, 24981860, 25281560]; MED6 (BioGRID) [PMID 24981860]; MED7 (IntAct/BioGRID) [PMID 24981860]; MED8 (BioGRID) [PMID 24981860]; MED9 (BioGRID) [PMID 24981860, 27684187]; MYCN (BioGRID) [PMID 35013218]; MYO6 (BioGRID) [PMID 35831314]; MYZAP (BioGRID/HPRD) [PMID 16055720, 24981860, 26186194, 28514442, 33961781, 35271311]; NEDD4 (BioGRID/HPRD) [PMID 16055720]; NELFE (BioGRID) [PMID 17643375]; NEURL4 (IntAct) [PMID 29426014]; NUDT21 (HPRD) [PMID 16055720]; OFD1 (IntAct/BioGRID) [PMID 26638075]; PDCL (BioGRID) [PMID 35831314]; PDRG1 (BioGRID) [PMID 17643375, 24981860, 35271311]; PFDN2 (BioGRID) [PMID 33961781, 35271311]; PFDN6 (BioGRID) [PMID 35271311]; PFN1 (BioGRID) [PMID 34079125]; PHRF1 (BioGRID) [PMID 32460013]; PIH1D1 (IntAct/BioGRID) [PMID 17643375, 24656813, 24981860, 26186194, 28514442, 28515276 and 3 more]; PLEKHF2 (IntAct/BioGRID) [PMID 32296183].
RPAP2 interacts with POLR1A (BioGRID) [PMID 24981860]; POLR1B (BioGRID) [PMID 24981860]; POLR1C (BioGRID) [PMID 24981860]; POLR1D (BioGRID) [PMID 24981860]; POLR1E (BioGRID) [PMID 24981860]; POLR1G (BioGRID) [PMID 24981860]; POLR1H (BioGRID) [PMID 24981860]; POLR2A (IntAct/DIP/BioGRID/HPRD) [PMID 16055720, 17643375, 24981860, 24997600, 35271311]; POLR2B (IntAct/BioGRID/HPRD) [PMID 16055720, 17643375, 24981860, 35271311]; POLR2C (IntAct/BioGRID/HPRD) [PMID 16055720, 17643375, 24981860, 34079125, 35271311]; POLR2D (IntAct/BioGRID) [PMID 17643375, 24981860, 28514442, 33961781, 35271311]; POLR2E (IntAct/BioGRID/HPRD) [PMID 16055720, 24981860, 28514442, 33961781, 35271311]; POLR2F (IntAct/BioGRID) [PMID 24981860, 26496610, 33961781, 35271311]; POLR2G (IntAct/BioGRID) [PMID 17643375, 24981860, 26186194, 26496610, 28514442, 33961781]; POLR2H (IntAct/BioGRID) [PMID 17643375, 24981860, 35271311]; POLR2I (IntAct/BioGRID) [PMID 24981860, 35271311]; POLR2J (IntAct/BioGRID) [PMID 17643375, 24981860, 33961781, 35271311]; POLR2J2 (BioGRID) [PMID 33961781]; POLR2J3 (BioGRID) [PMID 33961781]; POLR2K (BioGRID) [PMID 24981860, 35271311]; POLR2L (BioGRID) [PMID 24981860, 33961781]; POLR2M (IntAct/BioGRID/HPRD) [PMID 16055720, 24981860, 26186194, 28514442, 33961781]; POLR3A (BioGRID/HPRD) [PMID 16055720, 17643375, 24981860]; POLR3B (BioGRID) [PMID 17643375, 24981860]; POLR3D (BioGRID) [PMID 24981860].
RPAP2 interacts with POLR3E (BioGRID) [PMID 17643375, 24981860, 35831314]; POLR3H (BioGRID) [PMID 24981860]; PPP1CA (BioGRID) [PMID 17643375]; PPP1CC (IntAct/BioGRID) [PMID 26186194, 28514442, 33961781]; PRKN (BioGRID) [PMID 35256949]; PRNP (BioGRID) [PMID 36543142]; PRPF31 (BioGRID) [PMID 17643375]; PRPF8 (HPRD) [PMID 16055720]; RAMP1 (BioGRID) [PMID 33961781]; RAPGEF2 (HPRD) [PMID 16055720]; RECQL4 (BioGRID) [PMID 29229926]; RECQL5 (BioGRID) [PMID 24981860]; RFC4 (BioGRID) [PMID 17643375]; RNGTT (BioGRID) [PMID 24981860, 27432908, 29395067]; RPAP3 (BioGRID/HPRD) [PMID 16055720, 17643375, 24981860, 35271311]; RPRD1A (IntAct/DIP/BioGRID) [PMID 24981860, 24997600, 35831314]; RPRD1B (IntAct/DIP/BioGRID) [PMID 24981860, 24997600, 26186194, 28514442, 33961781, 35831314]; RPRD2 (IntAct/BioGRID) [PMID 24981860]; RPS3A (HPRD) [PMID 16055720]; RUNX1 (BioGRID) [PMID 28533407]; RUVBL2 (BioGRID) [PMID 17643375, 33961781, 35271311]; RXRG (BioGRID) [PMID 17643375]; SCAF1 (BioGRID) [PMID 24981860]; SCAF4 (BioGRID) [PMID 24981860]; SIRT6 (BioGRID) [PMID 34244565].
RPAP2 interacts with SMARCC1 (HPRD) [PMID 16055720]; SPRR1B (IntAct/BioGRID) [PMID 24981860]; SQSTM1 (BioGRID) [PMID 34079125]; SRSF7 (HPRD) [PMID 16055720]; SUPT6H (BioGRID) [PMID 24981860]; SYDE1 (IntAct/BioGRID) [PMID 28514442, 33961781]; TCP1 (BioGRID) [PMID 17643375]; THRAP3 (HPRD) [PMID 16055720]; TJP2 (BioGRID) [PMID 34079125]; TNFAIP6 (BioGRID) [PMID 33961781]; TNIP2 (BioGRID) [PMID 27609421]; TOPBP1 (BioGRID) [PMID 17643375]; URI1 (BioGRID/HPRD) [PMID 16055720, 17643375, 24981860, 28561026, 35271311]; UTP14A (BioGRID) [PMID 35271311]; UXT (IntAct/BioGRID) [PMID 17643375, 24981860, 28514442, 33961781, 35271311]; VCL (BioGRID) [PMID 35271311]; VIM (BioGRID) [PMID 34079125]; WBP2 (HPRD) [PMID 16055720]; WWP1 (BioGRID) [PMID 33961781]; WWP2 (BioGRID) [PMID 25071155, 31048545, 33961781]; XPO1 (BioGRID) [PMID 26673895]; YBX1 (BioGRID/HPRD) [PMID 16055720, 17643375]; ZFC3H1 (IntAct/BioGRID) [PMID 28514442, 33961781]; ZNHIT2 (BioGRID) [PMID 28561026]; ZRANB1 (BioGRID) [PMID 35944360].